# somite rostral/caudal axis specification

Organism: Homo sapiens
Source: Gene Ontology annotations
Aspect: biological process
Evidence codes: IBA biological aspect of ancestor; IEA electronic annotation; ISS sequence or structural similarity

The establishment, maintenance and elaboration of the rostro-caudal axis of a somite, prior to the morphological formation of a somite boundary.

Genes annotated directly (4):
- MESP2 (mesoderm posterior bHLH transcription factor 2): involved in, IBA
- MESP1 (mesoderm posterior bHLH transcription factor 1): involved in, IBA
- RIPPLY2 (ripply transcriptional repressor 2): involved in, ISS; IEA
- RIPPLY1 (ripply transcriptional repressor 1): involved in, ISS

Identifier: GO:0032525
Synonyms: somite rostrocaudal axis specification
Parent terms: is a embryonic axis specification; is a anterior/posterior axis specification; part of somitogenesis
